Organism: Danio rerio
Source: Gene Ontology annotations
Aspect: cellular component
Evidence codes: IBA biological aspect of ancestor

Genes annotated directly (1):
- gtf2e1: part of, IBA

GO term: transcription factor TFIIE complex
A transcription factor which in humans consists of a complex of two alpha and two beta chains. Recruits TFIIH to the initiation complex and helps activate both RNA polymerase II and TFIIH.
Identifier: GO:0005673
Parent terms: is a RNA polymerase II transcription regulator complex; part of RNA polymerase II, holoenzyme
